microRNA set: negative regulation of glutamate secretion (GO:0014050)
Species: Homo sapiens
Database: miEAA, GO Annotations indirect mature

microRNAs (2):
hsa-miR-34a-5p, hsa-miR-34c-5p
